Factor: Pax8 (paired box 8)
Species: Mus musculus
Database: ChIP-Atlas target genes
Method: ChIP-seq peaks within 1 kb of the transcription start site, averaged over public experiments; at most 1,000 genes are listed

Genes ranked by mean peak score (1000):
Ruvbl1, Cercam, Pde4c, P2ry1, Cdh16, Foxp1, Frmd5, Ndufb5, Mrpl47, Kctd13, Taf15, Sbf1, Rps17, Jun, Zfr, Ano5, Eva1a, Spp2, Lhfp, Slc14a2, Bcat1, Dnph1, Slc19a1, Fshb, Gpr20,
Pip4k2c, Map7, Zfp142, Bcs1l, Herc4, Dusp3, Inpp5e, Pmp2, Copb2, Bace2, Fam178b, Mga, Bub3, Bfsp2, Ppp3ca, Shank2, Sema3b, Mgst1, Slc25a20, G3bp2, Trip4, Nod1, Pex3, Adat2, Socs5,
Fam13a, Egln1, Duoxa2, Ndufb8, Cnpy2, Set, Rtp1, Atp6v0a2, Serpina3g, Serpina3f, Pabpc1, Ccng1, Gba1, Slc26a10, Lrp8, Pnn, Flrt1, Mpzl2, Cemip2, Emp2, Stk38, Eif4b, Pabpc4, Elovl2, Tmem102,
Pik3ip1, Asb10, Pygm, Mocs2, Map3k8, Amdhd1, Glt28d2, Acrv1, Gstt3, Lbr, Kcnab2, Dcun1d5, Tmem107, Cmtm8, Tubb3, Haspin, Rgl2, Adss, Nsun7, Invs, Erp44, Naglu, Slc38a3, Nol10, Copg2,
Rpusd3, Sorbs2, Sh3tc2, Rogdi, Crem, Zfp939, Ypel3, Nhlrc1, Slc25a51, Zfyve21, Reep2, Daam1, Pgm2l1, Atosa, Slc60a2b, Macrod1, Dpy30, Zfp286, Ttpal, Tmem260, Stxbp6, Htra3, C1qtnf1, Ipo7, Dusp14,
Dolpp1, Trim16, Tob1, Katnal1, H6pd, Kank2, Katna1, Acvr1c, Mcl1, Tcf4, Spata4, Gm6570, Trappc2b, Miso1, Asph, Ttc36, Erp27, Dtnb, Keap1, Gnpat, Fsaf1, Mrps7, Gga3, Nrp2, 1700122O11Rik,
Fkbp5, Dync2h1, Ddx10, Chordc1, Ovol2, Atad2b, Fbxw8, Wbp1l, Pycr2, Zfp775, Npy, Naa25, Golga1, Ctnnbl1, Trim11, Fhdc1, Hpgds, Slc25a29, Ankhd1, Akap9, Strada, Neu2, Fan1, Ablim3, Tmem181a,
Spdye4b, Rbak, Cfi, Zbtb45, Khdc1c, Plscr5, Asgr2, Blnk, Slco3a1, Mpzl1, Nfkbid, Frg2f1, Braf, Akap19, Pabir1, Slc38a10, Bcl2l13, Gpr19, Ank, Rsbn1, Rnf40, Cfap119, Mtcl1, Stau2, Spag4,
Osgin1, Eif2ak2, Prkar1a, Ap2b1, Tbx22, Cnot11, Grb2, Tuba8, Stx8, Gm973, Cfap52, Zfp40, Mars2, Kif1a, Or5an1, Rab43, Dpagt1, Kcne1, Prkca, Irgm1, Adgrg1, Zfp7, Dnah5, Mrpl12, Lta,
Cse1l, Rrm2b, Otud3, Atp6v1h, Lancl2, Gna11, Ccdc134, Arhgap11a, Tfeb, Tead1, Fbxo22, Rab11fip5, Serpine1, Pald1, Dennd6a, Cog2, Slc46a2, Dvl1, Dst, Bend6, Wdfy3, Zdhhc13, Rnasek, Psph, Cct6a,
Fgd4, Tial1, Nedd8, Gmpr2, Dll1, Hivep2, Nudt15, Gpx2, Txnl4a, Naa12, Fpr2, Ces1d, 2510009E07Rik, Dbndd2, Trim72, Slc25a27, Cyp39a1, Rgl3, Pmvk, Lrat, Epb41l4b, Casz1, Pomt1, Pcolce2, Osgep,
Apex1, Ep300, Xylb, Trp53rka, Snx1, Senp5, Plppr4, Trim2, Spag17, Gnaq, Jmjd7, Cenpv, Bcar1, AW209491, A430005L14Rik, Calcoco1, Pltp, Gosr2, Ccr9, Arhgap31, Tg, Klhl35, Adm2, Lhfpl7, Srebf1,
Capn7, Tmtc2, Tbc1d2, Klrg2, Psmb8, Faap100, Nudt16, Ttc9c, Ipo13, Hnrnpul2, Trp53rkb, Slc39a6, Habp4, Grem1, Elp2, Ccnjl, Ugt1a6a, Tmed7, Eif1a, Rap1gap2, Ndufs3, Kbtbd4, Tcp11l2, Gm11100, Dysf,
Ism1, Tmem61, Agtpbp1, Wdr70, Coq8a, Nfyc, Klf6, Ankrd63, Lrp10, Sdad1, Iigp1, Smim5, Atad2, Syvn1, Pgf, Pop7, Hint3, Top2b, Timm13, Coro7, Zdhhc16, Mrps24, Exosc1, Col18a1, Srr,
Smg6, Klhl9, Prkcz, Hivep1, Tgif1, Myo1c, Eva1c, Dlg1, Lactbl1, Lnpep, Slc29a3, Btbd8, Trim29, Cdkl1, Ppt2, Slc22a12, Pofut1, Plagl2, Smtnl2, Arrdc1, Greb1l, Sumo3, Stc2, Sptlc2, Prdx1,
Isy1, Ift70a1, Lrp2, Atad1, Pusl1, Acap3, Vdac1, Polr2a, Cecr2, Apc, Trim26, Ube2c, Ptpn14, Hyls1, Slco2a1, Ltc4s, Hyou1, Guca2b, Ocel1, Tmem147, Map2k4, Degs2, Fchsd2, Slc27a4, Dcaf11,
Slc41a2, Meaf6, Brox, Aida, Dtx4, Coq10b, Prrg2, Nosip, Magi1, Pet117, Kat14, Kbtbd2, Rgs8, Igdcc4, Cox7c, Smim3, Sgf29, Pik3cd, Nsmf, Zfp959, Ppp6c, Cdc42, Odc1, Man2a1, Trim62,
Imp3, Adgrg2, Rab3il1, Fundc1, Best1, Ttc32, Nrg1, Mettl27, Slco1a6, Pkdrej, Usp46, Klhl14, Chpt1, Large2, Acy3, Wdhd1, Socs4, Fpgs, Rmdn1, Lrch3, Abhd3, Heyl, Dynlrb1, Rassf6, Eid3,
Bdp1, Akt2, Msantd4, Atp6v1c2, Srcap, Serpinb6a, Pla2g15, Bricd5, Syncrip, Kcnn2, Adamts20, Zscan26, Pbld2, Hnrnph3, Ptpn21, Kcnk4, Icam1, Hecw2, Ano6, Epb41l4a, Xylt1, Ttyh3, Steap3, Tcta, Rhoa,
Gprc5c, Rab2a, Tcaf1, Nsun3, Cd70, Nacc2, Gde1, Akap1, Slc25a35, Abcc9, Vbp1, Slc9a5, Fhod1, Catsperd, Senp1, Zdhhc21, Txndc11, Atxn7l1, Wnt11, Slk, Plxdc2, Ddr1, Rpl3l, Ptbp1, Klhdc4,
Dcdc2a, Blcap, Tef, Rnpepl1, Gpr108, Tmem171, Cpne4, Taf5, Slc29a1, Dhx33, Pkn3, Khsrp, Arid3a, Zc3h6, Rab5c, Bhlhe40, Stx16, Denr, Arhgef10, Trpm3, Prorp, Pla2g4a, Mtln, Gstt2, Btrc,
Vps13a, Larp6, Erdr1x, Cnn3, Tlr12, Gab1, Ankrd10, Cyp20a1, Chsy1, Urgcp, Ubald1, Slc39a10, Ascc3, Il36a, Zbtb42, Pfkm, Msmo1, Lemd3, Gramd1b, Ccnt1, Dstyk, Chtop, Ccnj, B3galnt2, Ifrd2,
Ggnbp2, Cavin2, Adra2a, Tapbp, Hnrnpa2b1, Cbx3, Aox1, Smpdl3b, Mettl1, Dio1, Stt3a, Rrp1, Gpn2, Them4, Sgo1, Fbxo21, Dctd, Tmem37, Plekhs1, Lcn8, Bhlhe41, Krit1, Cabp1, Ankib1, Trpa1,
Polr3g, Cd47, Aqp3, Pax6, Gng2, Eml4, Slc41a1, Mpnd, Tedc1, Tbc1d15, Coq3, Abhd14a, Nr2f6, Zfp438, Ajuba, Tmem64, Fnbp4, Ehmt1, Trabd, Tbc1d31, Mapk7, Togaram2, Fam98a, Dsc2, Zfp367,
Sned1, Itga4, Dgat2, Aldh2, Lgals1, Tspan1, Scaper, Hsd17b14, Supt7l, Slc4a1ap, Rgs13, P2ry2, Trak2, Rex1bd, Crybb1, Plpp1, Ndufc2, Cystm1, Smim30, Lonrf1, Epb41l5, Slc39a14, Bmpr1b, Ahdc1, Rad51ap1,
Dusp2, Ferry3, Slc25a18, Psmb1, Nyx, Mterf2, Ggt6, Cab39l, Arhgef18, Rpl37, Mospd3, Tmem68, Tgs1, Arl4a, Ablim1, Zpld1, Tpo, Ranbp2, Ppp1r14d, Ncor1, Ccs, Ccdc87, Supt20, Mef2d, Mapkap1,
Mbd1, Smco4, Ddx20, Cxadr, Brk1, Dhx16, Rbbp8nl, Myo5c, Cyth1, Arhgef4, Slc44a2, Mical2, Chct1, Ranbp9, Gpr4, Mark3, Slc27a1, Lif, Fbxw7, Cfap410, Slc6a14, Slc26a4, Dido1, Lactb, Zfp874a,
Snrpa1, Amz2, Urm1, Pigm, Mtmr12, Mrps14, Adsl, Cacna1a, Osbpl8, Garin5a, Emc10, Cisd3, Aph1a, Ak3, Vmp1, Ptrh2, Casp9, Fgf4, Fam149b, Ecd, Osbpl11, Ltbp2, Chn1, 4930564C03Rik, Tmem17,
Strn3, Ndufaf7, Hrct1, Fktn, Cebpz, Arhgap32, Trak1, Mpc2, Dcaf6, Zfp146, Utp25, Plekhh3, Pals1, Fmn1, Fam171a1, Eif4g3, Adcy6, Zfp692, Tex10, Sec14l1, Samd8, Plet1, Oasl1, Nemf, Mogs,
Kbtbd7, Dhodh, Cyb5r1, Vmac, Slc5a9, Saysd1, Ndufa11, Gad1, Camkk1, Sh3bp5, Rhoq, Plekhm3, Pcm1, Galk2, Ergic2, Ahnak, Xrcc1, Pinlyp, Calml3, Sys1, Smad9, Rsph3b, Dkc1, Kcnj16, Esrp2,
Ctps1, Bambi, Plekhm1, Ltbp3, Dhrs3, Cul7, Adprh, Klf15, Gng12, Evl, Sema4b, Samhd1, Gm21814, Ddhd2, Asmt, Ubp1, Chchd2l2, Rab11fip3, Poli, Igsf6, Gga2, Chmp3, Azin1, Abcf3, Uspl1,
Spata22, Plcd4, Mlx, Dnpep, Acot2, Stk40, Lvrn, Elfn1, Rusc2, Inka1, Polr2j, Nomo1, Dnmt3a, Nt5c3b, Nbn, Klhl10, Hdac7, Gabpb1, Dnajc3, Zfp763, Rfx1, Ddx6, Ss18l1, Psma7, Naa40,
Etf1, Abhd11, Skil, Retreg1, Fat4, Add3, Rora, Pnpla6, Plk2, Phkg1, Kcnc1, Bcl10, Ap1m1, Aass, Ppp1r1b, Eif2s3x, 1600014C23Rik, Uck2, Snx33, Pex11b, Perp, Tti2, Slc9a1, Ktn1, Kdm5a,
Cry2, Zswim4, Psmb5, Eeig2, Hsd17b1, Btc, Zfp61, Ppargc1a, Pla2g6, Nckipsd, Itih1, Adtrp, Gck, Cdk5rap2, Shld1, Plekha7, Mtus1, Chdh, Chchd5, Bpifb9a, Tcp1, Rasl10a, Pes1, Mrpl18, Arhgap18,
Senp7, Krt7, Josd2, Gabarapl1, Calm2, Zranb2, Septin4, Or1i2, Dclk2, Traf3ip2, Sco2, Plxnb1, Plxna1, Macroh2a1, H1f10, Rest, Ccnh, Bcl2l14, Zfyve9, Zfand5, Snx21, Slc37a4, Sh2d4a, Pwwp2b, Dpp4,
Rcbtb1, Kcnip2, Vamp4, Septin5, Eddm3b, Aqp1, Amdhd2, Pou2f1, Pip4p2, Lpar6, Gnpnat1, Gabarapl2, Ccdc88a, Ccdc69, Sft2d3, Nfkb2, Elmod2, Tdpoz4, Phf10, Fam110c, S100a16, Narf, Krtap26-1, Ddx46, Bcl2a1c,
Arhgef10l, Htr2a, Got1, Ywhaz, Rhobtb1, Ndufa6, Ddx11, A930033H14Rik, Zkscan7, Myo6, Mri1, Itpkc, Ulk3, Cdc50b, Tars2, Slc35a2, Selenom, Pole4, Plec, Pdlim5, Parp16, Nppc, Ndrg1, Tpp2, Prkcd,
Lrrc58, Il24, Arhgap9, Ube2i, Pnkd, Lmod2, Aamp, Lcor, Foxp2, Cfap53, Zfp655, Slco4a1, S100a3, Prdm9, Taf10, C2cd5, Zbtb43, Olfm4, Nmral1, Cherp, Ankrd12, Unc13c, Slc26a6, Rnf13, Rhbdd3,
Myl12b, Msh2, Ewsr1, Sparc, Sh3rf3, Mbd4, Limd2, Ift122, Cbfb, Gm10778, Asrgl1, Akr1b1, Trap1, Tomt, Taf5l, Rmnd5b, Paf1, Med29, Lamtor1, Hnrnpm, Herpud1, Zfp72, Tbc1d23, Exosc3, Atl3,
Arsg, Lcmt2, Cep70, B2m, Mapda, Sdc4, Parp4, Marchf5, Cpeb3, Sdhc, Optn, Mpz, Etv6, 0610030E20Rik, Sod3, Nek11, Kdr, Kcnk1, H3f3a, Cfap161, Aste1, Rps26, Rita1, Ddx54, Vav3
